Organism: Rattus norvegicus
Source: Rat Genome Database disease ontology annotations
Evidence codes: ISO sequence orthology

Genes annotated directly (1):
- Cfap54 (cilia and flagella associated protein 54): ISO from OMIM; ISO from ClinVar PMID:25741868

Disease: primary ciliary dyskinesia 54
A primary ciliary dyskinesia characterized by a mild respiratory phenotype including rhinitis, sinusitis, asthma, and bronchiectasis that has material basis in compound heterozygous mutation in the CFAP54 gene on chromosome 12q23. Some abnormalities of spermatozoa have been reported, but their effect on male fertility is unclear.
Identifier: DOID:0070767
Synonyms: CILD54
Parent terms: is a autosomal recessive disease; is a primary ciliary dyskinesia
